Organism: Xenopus tropicalis
Source: Alliance of Genome Resources disease annotations
Evidence codes: IEA electronic annotation

Associated genes (15):
- cxcl2 (C-X-C motif chemokine ligand 2): implicated via orthology, IEA based on CXCL8 (Hsa)
- cxcl8a (C-X-C motif chemokine ligand 8a gene 1): implicated via orthology, IEA based on CXCL8 (Hsa)
- cxcl8a.2 (C-X-C motif chemokine ligand 8a gene 2): implicated via orthology, IEA based on CXCL8 (Hsa)
- cxcl8b.2 (C-X-C motif chemokine ligand 8b gene 2): implicated via orthology, IEA based on CXCL8 (Hsa)
- cxcr2 (C-X-C motif chemokine receptor 2): implicated via orthology, IEA based on CXCR1 (Hsa)
- hsp70 (heat shock 70kDa protein): implicated via orthology, IEA based on HSPA1B (Hsa)
- hspa1b (heat shock protein family A (Hsp70) member 1B): implicated via orthology, IEA based on HSPA1B (Hsa)
- hspa1l (heat shock protein family A (Hsp70) member 1 like): implicated via orthology, IEA based on HSPA1B (Hsa)
- il18 (interleukin 18 gene 1): marker via orthology, IEA based on Il18 (Rno)
- il1b (interleukin 1 beta): marker via orthology, IEA based on Il1b (Rno)
- LOC100485927 (toll-like receptor 2 type-2): implicated via orthology, IEA based on TLR2 (Hsa)
- LOC100496716 (interleukin-18): marker via orthology, IEA based on Il18 (Rno)
- LOC105946938 (interleukin-1 beta-like): marker via orthology, IEA based on Il1b (Rno)
- ptgds (prostaglandin D2 synthase): marker via orthology, IEA based on LCN2 (Hsa)
- tlr2 (toll like receptor 2): implicated via orthology, IEA based on TLR2 (Hsa)

Further genes annotated to more specific terms (2):
- ctla4 (cytotoxic T-lymphocyte associated protein 4)
- stat6 (signal transducer and activator of transcription 6)

Disease: urinary tract infection
An urinary system disease that is characterized by an infection in any part of the urinary system, including the kidneys, ureters, bladder or urethra.
Identifier: DOID:0080784
Synonyms: urinary tract infections; UTI
Parent terms: is a bacterial infectious disease; is a urinary system disease
Child terms with annotated genes: urinary schistosomiasis (2)
